Organism: Homo sapiens
Source: DSigDB
Evidence: text mining of abstracts

Genes named with it (33):
- ABCA1 (ATP binding cassette subfamily A member 1): PMID 24349176, 23542145, 21536054, 23643751, 24154491, 21914443
- ASPA (aspartoacylase): PMID 21067284, 22310178, 21421825, 23434181, 23151917, 23175187
- ATG7 (autophagy related 7): PMID 24889228, 24349176, 23151917, 22504094, 23023870, 23644654
- ATP1B1 (ATPase Na+/K+ transporting subunit beta 1): PMID 19642025, 23671929, 21418188, 21408144, 24330346, 21265006
- ATP4A (ATPase H+/K+ transporting subunit alpha): PMID 24975633, 20362281, 21612578, 21612578, 20393870, 22198553
- ATP8A2 (ATPase phospholipid transporting 8A2): PMID 20820851, 21412148, 20696909, 20876534, 21421825, 22129967
- BCL2 (BCL2 apoptosis regulator): PMID 19901028, 22509406, 22582971, 23109342, 20927590, 23348250
- BCL2L1 (BCL2 like 1): PMID 23674090, 22519885, 19948828, 20927590, 21390063
- BECN1 (beclin 1): PMID 24889228, 22627923, 22509406, 24890793, 20876807, 22582971
- CASP3 (caspase 3): PMID 21593476, 20888686, 21577181, 23107818, 20876581, 20302512
- CDT1 (chromatin licensing and DNA replication factor 1): PMID 22530032, 22530032, 20015290, 20015290, 20015290
- DDR2 (discoidin domain receptor tyrosine kinase 2): PMID 22230315, 24806198, 21601596, 24297483, 24321770
- EPHB2 (EPH receptor B2): PMID 21536054, 22689083, 23643751, 25021576, 22759588, 23958494
- ESR1 (estrogen receptor 1): PMID 22142530, 23390068, 21730326, 21536054, 23978789, 24534837
- INS (insulin): PMID 23838288, 23159624, 23698718, 23685141, 23481895
- LAMP1 (lysosome associated membrane protein 1): PMID 23603060, 22098537, 24238063, 20054683, 20544854, 21829543
- LAMP2 (lysosome associated membrane protein 2): PMID 20570919, 21421825, 20544854, 21781280, 21829543
- MAP1LC3A (microtubule associated protein 1 light chain 3 alpha): PMID 21593476, 21577181, 22198553, 20383065, 22098537, 25059289
- MAP1LC3B (microtubule associated protein 1 light chain 3 beta): PMID 21803012, 22339823, 23724125, 23815914, 23029002, 20104024
- MAPK3 (mitogen-activated protein kinase 3): PMID 23175187, 20054683, 21536054, 21536054, 21947203, 24154491
- MTOR (mechanistic target of rapamycin kinase): PMID 24462866, 24985004, 22582971, 23363291, 22504094, 23404079
- NUP62 (nucleoporin 62): PMID 21807906, 21067284, 20383065, 21406597, 23300799, 22098537
- OPTN (optineurin): PMID 22198553, 21525360, 23678861, 23470531, 22088918, 20442403
- PARP2 (poly(ADP-ribose) polymerase 2): PMID 23011180, 24823293, 22689083, 21964343, 23695424, 24534837
- PGAP1 (post-GPI attachment to proteins inositol deacylase 1): PMID 20200208, 24238063, 22276961, 20442403, 21339289
- PGP (phosphoglycolate phosphatase): PMID 23850994, 21947203, 20603834, 20104024, 23695424, 24547878
- RAB7A (RAB7A, member RAS oncogene family): PMID 23434181, 20054683, 21781280, 21829543, 24619419
- RYR1 (ryanodine receptor 1): PMID 22357973, 21720189, 22142530, 23542145, 23468398, 23443655
- SLC25A20 (solute carrier family 25 member 20): PMID 20362281, 20493916, 21059764, 21321120, 24047499
- STIP1 (stress induced phosphoprotein 1): PMID 20383065, 23300799, 22098537, 21536669, 24985004, 24048269
- SYBU (syntabulin): PMID 21803012, 23109342, 24136016, 23658055, 22721804, 23978789
- TLR3 (toll like receptor 3): PMID 23213063, 22187010, 22187010, 22070917, 20472559, 21716324
- TP53 (tumor protein p53): PMID 24890793, 20054683, 20123985, 20123985, 21887591, 24321770

Compound: bafilomycin A1
